Organism: Rattus norvegicus
Source: Reactome, Enrichment Map gene sets
Note: members projected from human orthologs

Genes (495):
RT1-M2, Actr1b, Snap23, A1bg, Gla, Lamp2, Atp8a1, Tom1, Defa8, Serpinb1a, Asah1, ENSRNOG00000064524, Cd47, Plaur, Timp2, C3, Vat1, Cr1l, Glb1, Hebp2, Gyg1, Dera, Hmgb1l1, Arpc5, Dsg1,
Rab7a, Golga7, Gaa, Glipr1, ENSRNOG00000064129, Rab6a, Hexb, Ptprj, RT1-A-ps, Fcna, Atp11b, Stbd1, Rap1a, P2rx1, Erp44, Ptges2, Cd68, Aldoc, Defa9, Tubb5, Bri3, Dync1li1, Ormdl3, Pycard, Sirpal1,
Rhoa, Rnase17, Eef1a1, Atp8b4, Adam8, Prkcd, Psmc3, Ctsh, Mmp25, Anpep, Slc11a1, S100a8, Lamtor3, Cat, Lrrc7, Cd44, Ftl1l2, RT1-M1-5, Fcgr3a, ENSRNOG00000067708, Ptafr, Pgm1, Aldh3b1, Atg7, Folr2,
Capn1, Fcer1g, Sirpa, Cd300c2l1, Serpinb12, Arg1, Tbc1d10c, Ddost, Defa5, Rab14, Oscar, Chrnb4, Ms4a3, Copb1, Cct8, Olr1, Nfam1, Alox5, RT1-S3, Pygb, Rab18, Cant1, Kcnab2, Ddx3x, Slc2a5,
RT1-M10-ps1, Plau, Dok3, Hp, Prdx6, Slpi-ps2, Mlec, RT1-CE16, Fpr2, Clec5a, Ctsc, Apeh, Lpcat1, Tyrobp, Cd93, Ear1, Bpi, Gns, Fth1-ps5, Ddx3, Vnn1, RT1-M1-2, Pfkl, Gstp1, Fabp5,
Ctsa, Vamp8, Cpne3, Pirb, Clec4d, Ctsb, Ptprn2, Cand1, Vcp, Slc27a2, Orm1, Ndufc2, Defa3, Tmbim1, Cap1, Tollip, Arl8a, Cyfip1, Rab31, Ckap4, Hgsnat, Gpi, Ppia, Plac8, Cda,
Gdi2, Rap2b, Atp6v0c, Fgl2, Serpinb3, Mcemp1, Rac1, Itgb2, Cfp, Mvp, Ctsz, Cnn2, Cdk13, Rock1, Gpr84, Tmem179b, Ctsd, Anxa2, Psg29, ENSRNOG00000064486, Cd14, Qpct, Lyz2, Snap29, Lgals3,
Chi3l1, Lamtor1, Rab37, Sptan1, LOC134485274, Psmc2, Cpped1, Tcirg1, Pigr, Arhgap9, Pglyrp1, Ptprc, Psma2, Arhgap45, Unc13d, Kcmf1, Arsb, Dnase1l1, Mapk1, Xrcc5, Ctss, Hk3, Adam10, Psmb7, Ggh,
Manba, Aoc1, Hspa1b, Hmox2, Stk10, Rab3d, Adgrg3, Psap, Try10, Alad, Cxcr1, Dnajc13, Pld1, Slc15a4, Lcn2, LOC134483981, Magt1, Snap25, Krt1, Slc2a3, Dnajc5, Ap2a2, Dnajc3, Rab5c, Bst2,
Cd63, Psen1, Commd3, Cotl1, Tubb4b, Neu1, B2m, Trappc1, Epx, Gsn, Ear1l1, Atp6v1d, Tarm1, Creg1, Dsc1, Itgal, Prg2, Psgb1, Gm2a, Lilrc2, Ttr, Tmem63a, Cep290, Fuca2, Itgav,
Rab5b, Psmd13, Cst3, Acly, Mnda, Tspan14, Kpnb1, Pecam1, Cd36, Gusb, Dynll1, Cd53, Hspa1a, ENSRNOG00000064836, Lair1, Bin2, Mmp8, Dsn1, Nit2, Rnase3, Enpp4, Trpm2, Rab44, Psmd3, Hsp90aa1,
Try5, Stom, Nfasc, Qsox1, Mme, Tnfaip6, ENSRNOG00000069029, Retn, Agpat2, Sorbs2, Cmtm6, Prss2l1, Pafah1b2, RT1-N3, Psmd1, Hvcn1, Rab27a, Cfd, Pkml1, Faf2, Cyb5r3, Ceacam1, Serpinb6a, Crispld2, Gca,
Defa31, AABR07044308.1, Ypel5, Mmp9, Idh1, Slco4c1, Pgm2, Aga, RT1-M1-4, Psmd12, Ltf, Serpina1, LOC102554637, Degs1, Atp11a, Frk, Tlr2, Vapa, Rap2c, Rnase2, Defa6, Ptx3, Csnk2b, Psmb1, Ceacam6,
Prcp, RT1-CE2, Ptpn6, Ist1, Hmgb1, Stk11ip, Commd9, Mif, Rab3a, Fcgr2b, Impdh1, Pnp, Pkp1, Prss3, Abca13, Mospd2, Serpinb10, C10h1orf35, Acaa1b, Dsp, Mapk14, Siglece, Syngr1, Prtn3, Frmpd3,
Fuca1, Eef2, RT1-O1l1, Prss1, Ghdc, Elane, Lilrb2, Dgat1, Prdx4, Itgax, Agl, Nbeal2, Pdap1, H2-m10.6l, Man2b1, Camp, Dync1h1, C5ar1, Sting1, RT1-CE10, Apaf1, Hpse, Npc2, Svip, Rab10,
Mgst1, Slc44a2, Galns, Cd33, Cd55, Dock2, Nras, Defa24, Armc8, Pdxk, Aprt, Cstb, Cybb, Rt1-ec3, Psmd11, Rhof, Impdh2, Lta4h, Diaph1, Pgrmc1, Sell, Psmd2, RT1-CE1, Psmd14, ENSRNOG00000066475,
RT1-CE14, Olfm4, RT1-M10-ps5, Ncstn, Psmd7, Atp6v0a1, Hmgb1l2, Gsdmd, Ppbp, Lilrb3l, Pgam1, Ano6, Txndc5, Tmc6, Fth1, Pygl, S100a9, Hbb-b1, Bst1, Hsp90ab1, Cgm4, Gmfg, Rap1b, Rab4b, Chit1,
Cct2, RT1-M5, Plekho2, Ctsg, Jup, Psmd6, Cxcr2, Grn, Nme2, ENSRNOG00000064390, Cyba, Hspa8, Naprt, Cd177, Ahsg, Prg3, Actr2, Lilrb3, Defal1, Ostf1, Ticam2, Cd59b, Rhog, Vcl, Igf2r,
Cpne1, Scamp1, Ftl1, Actr10, Padi2, Ptprb, Ilf2, Rab9b, Cab39, Adgre5, Fcnb, Atp6ap2, Cdc50a, Vps35l, Arsa, Iqgap2, Lamp1, Fpr1, S100a11, Mpo, Pa2g4, Sdcbp, RT1-M3-1, Ampd3, Iqgap1,
Nckap1l, Ubr4, Tnfrsf1b, Np4, Ap1m1, Xrcc6, Psma5, Cxcl1, Fgr, Dpp7, Lilra5, Nhlrc3, C3ar1, Srp14, Cracr2a, Acp3, Atad3a, Aldoa, Prss2, Dynlt1

Pathway: Neutrophil degranulation
Identifier: 10186639
